Organism: Danio rerio
Source: FishEnrichr library GO Biological Process 2018
Set type: genes annotated to a Gene Ontology biological process

Genes (52):
evi5a, sgsm3, tbc1d8, tbc1d5, rab9b, napga, evi5b, chmp2ba, b9d2, rab9a, tmed3, unc119a1, hid1b, stx4, hid1a, scamp2l, rab32b, rabl2, ift122, zgc:110286, rab3ab, zgc:100918, uso1, chmp2bb, rabl3,
tmed2, tmed4, si:ch73-193i22, rab33ba, invs, si:dkeyp-19e1, golph3l, tmed5, mib1, arl5c, npm3, ap3d1, si:dkey-27b3, unc119b, sec13, tmed6, stx6, rab42b, tmed7, rab8a, rabgap1l, sgsm2, rab8b, napgb, rab32a,
si:ch211-208k15, arl5a

Gene list: arl4ab
